Organism: Rattus norvegicus
Source: miEAA, GO Annotations indirect mature

microRNAs (2):
rno-let-7a-5p, rno-miR-18a-5p

microRNA set: cellular response to dimethyl sulfoxide (GO:1904620)
